Relations of Homo sapiens RPS6KC1 in curated interaction databases, through Pathway Commons

RPS6KC1 interacts with ANKFY1 (BioGRID) [PMID 34079125]; ATG9A (BioGRID) [PMID 34369648]; BIN1 (IntAct) [PMID 31413325]; CAV1 (BioGRID) [PMID 34079125]; DENND6A (IntAct/BioGRID) [PMID 25852190, 33961781, 34079125]; ETS1 (IntAct) [PMID 20195357]; HNF4A (BIND) [PMID 14988562]; HSP90AA1 (BioGRID) [PMID 22939624]; HSP90AB1 (IntAct) [PMID 22939624]; IQGAP1 (IntAct/BioGRID) [PMID 26496610]; LAMP2 (BioGRID) [PMID 34079125]; LAMP3 (BioGRID) [PMID 34079125]; LAMTOR1 (BioGRID) [PMID 34079125]; OCLN (BioGRID) [PMID 34079125]; PBX2 (BIND/IntAct) [PMID 14667819]; PRDX3 (BIND/BioGRID) [PMID 15750338, 21988832]; PTPN23 (BioGRID) [PMID 34761192]; RAB25 (BioGRID) [PMID 37232246]; RAB4A (BioGRID) [PMID 34079125]; RAB5A (BioGRID) [PMID 34079125]; RAB7A (BioGRID) [PMID 34432599]; RAB9A (BioGRID) [PMID 34079125]; RIGI (BioGRID) [PMID 32513696]; RNF123 (BioGRID) [PMID 29676528]; SAAL1 (BioGRID) [PMID 32296183].
RPS6KC1 interacts with SIRT6 (BioGRID) [PMID 34244565]; SPHK1 (BioGRID) [PMID 12077123]; STX7 (BioGRID) [PMID 34079125]; TGOLN2 (IntAct/BioGRID) [PMID 29568061]; VDR (IntAct/BioGRID) [PMID 32296183]; VPS39 (IntAct/BioGRID) [PMID 28514442].